# abnormal taste sensitivity

Organism: Mus musculus (genes given as human orthologs)
Source: Harmonizome dataset MPO Gene-Phenotype Associations
Set type: phenotype
Association: gene-phenotype associations from phenotyping studies of knockout mice
Measurement: association by various assays depending on phenotype

changes in the ability to perceive a particular flavor or suggestion of something imparting a flavor by the chemoreceptors of the gustatory system (Mammalian Phenotype Ontology, MP_0001986)

Genes (15):
- CNR1 (cannabinoid receptor 1)
- ENTPD2 (ectonucleoside triphosphate diphosphohydrolase 2)
- FFAR1 (free fatty acid receptor 1)
- FFAR4 (free fatty acid receptor 4)
- GNAT3 (G protein subunit alpha transducin 3)
- PLCB2 (phospholipase C beta 2)
- POU2F3 (POU class 2 homeobox 3)
- SCN7A (sodium voltage-gated channel alpha subunit 7)
- SLC6A1 (solute carrier family 6 member 1)
- TAS1R1 (taste 1 receptor member 1)
- TAS1R2 (taste 1 receptor member 2)
- TAS1R3 (taste 1 receptor member 3)
- TRPA1 (transient receptor potential cation channel subfamily A member 1)
- TRPM5 (transient receptor potential cation channel subfamily M member 5)
- TRPV1 (transient receptor potential cation channel subfamily V member 1)

Link: http://www.informatics.jax.org/searches/Phat.cgi?id=MP:0001986
